miR-361-5p
Homo sapiens, TargetScan Human 7.2

Method: predicted from conserved seed matches in 3' UTRs; 8mer sites are usually the strongest, then 7mer-m8 and 7mer-A1

Predicted targets whose best site is 7mer-a1 (47):
- AC010327.2
- ADAT2 (adenosine deaminase tRNA specific 2)
- ANKFY1 (ankyrin repeat and FYVE domain containing 1)
- ARHGAP20 (Rho GTPase activating protein 20)
- ARHGEF12 (Rho guanine nucleotide exchange factor 12)
- BMPR2 (bone morphogenetic protein receptor type 2)
- CCDC30 (coiled-coil domain containing 30)
- CDH1 (cadherin 1)
- CTDSPL2 (CTD small phosphatase like 2)
- DDX52 (DExD-box helicase 52)
- DYRK3 (dual specificity tyrosine phosphorylation regulated kinase 3)
- EIF4E (eukaryotic translation initiation factor 4E)
- ELF5 (E74 like ETS transcription factor 5)
- FSD2 (fibronectin type III and SPRY domain containing 2)
- GINS2 (GINS complex subunit 2)
- GNPTG (N-acetylglucosamine-1-phosphate transferase subunit gamma)
- GPR180 (G protein-coupled receptor 180)
- HDIP1 (HDAC and MIER1 interacting protein 1)
- HMGB2 (high mobility group box 2)
- HMGCR (3-hydroxy-3-methylglutaryl-CoA reductase)
- IGSF10 (immunoglobulin superfamily member 10)
- KPNA4 (karyopherin subunit alpha 4)
- MAP3K9 (mitogen-activated protein kinase kinase kinase 9)
- PHAX (phosphorylated adaptor for RNA export)
- PIK3R1 (phosphoinositide-3-kinase regulatory subunit 1)
- PTPRG (protein tyrosine phosphatase receptor type G)
- QSOX1 (quiescin sulfhydryl oxidase 1)
- QTMAN (queuosine-tRNA mannosyltransferase)
- ROCK1 (Rho associated coiled-coil containing protein kinase 1)
- RPP25 (ribonuclease P/MRP subunit p25)
- SESTD1 (SEC14 and spectrin domain containing 1)
- SLC25A12 (solute carrier family 25 member 12)
- SLC41A1 (solute carrier family 41 member 1)
- SNAP25 (synaptosome associated protein 25)
- TENM4 (teneurin transmembrane protein 4)
- TFG (trafficking from ER to golgi regulator)
- TGFB2 (transforming growth factor beta 2)
- TGFBR2 (transforming growth factor beta receptor 2)
- TMEM184A (transmembrane protein 184A)
- TMEM273 (transmembrane protein 273)
- TRIM44 (TRIM family member 44)
- ULK2 (unc-51 like autophagy activating kinase 2)
- VAPB (VAMP associated protein B and C)
- VEGFB (vascular endothelial growth factor B)
- WDR41 (WD repeat domain 41)
- ZBTB38 (zinc finger and BTB domain containing 38)
- ZBTB8B (zinc finger and BTB domain containing 8B)

Predicted targets whose best site is 7mer-m8 (92):
- ADCY2 (adenylate cyclase 2)
- AGO1 (argonaute RISC component 1)
- AGPS (alkylglycerone phosphate synthase)
- AHSA2P (activator of HSP90 ATPase homolog 2, pseudogene)
- AJAP1 (adherens junctions associated protein 1)
- ARCN1 (archain 1 coat protein complex I subunit delta)
- ASB11 (ankyrin repeat and SOCS box containing 11)
- BDNF (brain derived neurotrophic factor)
- BLTP3B (bridge-like lipid transfer protein family member 3B)
- BRSK2 (BR serine/threonine kinase 2)
- CALCRL (calcitonin receptor like receptor)
- CBFA2T2 (CBFA2/RUNX1 partner transcriptional co-repressor 2)
- CCNY (cyclin Y)
- CFL2 (cofilin 2)
- CLDN22 (claudin 22)
- CLDN8 (claudin 8)
- CPOX (coproporphyrinogen oxidase)
- CPSF7 (cleavage and polyadenylation specific factor 7)
- DIAPH2 (diaphanous related formin 2)
- DNMT3A (DNA methyltransferase 3 alpha)
- DYNC1LI2 (dynein cytoplasmic 1 light intermediate chain 2)
- EHF (ETS homologous factor)
- ENTPD7 (ectonucleoside triphosphate diphosphohydrolase 7)
- EPB41 (erythrocyte membrane protein band 4.1)
- ERG (ETS transcription factor ERG)
- ETV3 (ETS variant transcription factor 3)
- EXD2 (exonuclease 3'-5' domain containing 2)
- GCOM1 (GCOM1, MYZAP-POLR2M combined locus)
- GHSR (growth hormone secretagogue receptor)
- GPHN (gephyrin)
- GPR75 (G protein-coupled receptor 75)
- GTF2E1 (general transcription factor IIE subunit 1)
- HCFC2 (host cell factor C2)
- IL10 (interleukin 10)
- INO80D (INO80 complex subunit D)
- IPO7 (importin 7)
- IPO9 (importin 9)
- ISCA2 (iron-sulfur cluster assembly 2)
- KANSL1L (KAT8 regulatory NSL complex subunit 1 like)
- KIF5A (kinesin family member 5A)
- KLHL18 (kelch like family member 18)
- LARP4B (La ribonucleoprotein 4B)
- LRIG2 (leucine rich repeats and immunoglobulin like domains 2)
- LYPD6 (LY6/PLAUR domain containing 6)
- MDM4 (MDM4 regulator of p53)
- MEF2D (myocyte enhancer factor 2D)
- MEX3A (mex-3 RNA binding family member A)
- MLLT6 (MLLT6, PHD finger containing)
- MXI1 (MAX interactor 1, dimerization protein)
- MYH9 (myosin heavy chain 9)
- P4HA2 (prolyl 4-hydroxylase subunit alpha 2)
- PARP11 (poly(ADP-ribose) polymerase family member 11)
- PBX1 (PBX homeobox 1)
- PERP (p53 apoptosis effector related to PMP22)
- PGM3 (phosphoglucomutase 3)
- PKIA (cAMP-dependent protein kinase inhibitor alpha)
- PKP4 (plakophilin 4)
- POLR2M (RNA polymerase II subunit M)
- PPM1D (protein phosphatase, Mg2+/Mn2+ dependent 1D)
- PRUNE2 (prune homolog 2 with BCH domain)
- RAD23B (RAD23 nucleotide excision repair protein B)
- RBMX (RNA binding motif protein X-linked)
- RCHY1 (ring finger and CHY zinc finger domain containing 1)
- RNF8 (ring finger protein 8)
- RWDD1 (RWD domain containing 1)
- SC5D (sterol-C5-desaturase)
- SCAI (suppressor of cancer cell invasion)
- SETD9 (SET domain containing 9)
- SHOC2 (SHOC2 leucine rich repeat scaffold protein)
- SMC2 (structural maintenance of chromosomes 2)
- SMIM14 (small integral membrane protein 14)
- SND1 (staphylococcal nuclease and tudor domain containing 1)
- SP1 (Sp1 transcription factor)
- SREK1 (splicing regulatory glutamic acid and lysine rich protein 1)
- ST6GAL2 (ST6 beta-galactoside alpha-2,6-sialyltransferase 2)
- ST6GALNAC5 (ST6 N-acetylgalactosaminide alpha-2,6-sialyltransferase 5)
- STX7 (syntaxin 7)
- TET3 (tet methylcytosine dioxygenase 3)
- TLCD4 (TLC domain containing 4)
- TMEM106B (transmembrane protein 106B)
- TMEM178B (transmembrane protein 178B)
- TRAF3 (TNF receptor associated factor 3)
- TWIST1 (twist family bHLH transcription factor 1)
- UBA6 (ubiquitin like modifier activating enzyme 6)
- UBE2H (ubiquitin conjugating enzyme E2 H)
- VEZF1 (vascular endothelial zinc finger 1)
- VWDE (von Willebrand factor D and EGF domains)
- WASF2 (WASP family member 2)
- ZFPM2 (zinc finger protein, FOG family member 2)
- ZNF507 (zinc finger protein 507)
- ZNF516 (zinc finger protein 516)
- ZNF704 (zinc finger protein 704)

Predicted targets whose best site is 8mer (159):
DR1 SLC16A10 BEND6 LAD1 RNF4 KCNN1 CCDC169-SOHLH2 NHS ZDHHC17 CTBS ERCC6 MTX3 SLC25A21-AS1 SOHLH2 PRICKLE2 WT1 HOMER1 GOLGA4 ZHX3 CCDC178 CMC1 POGLUT3 B4GALT6 WDR12 LURAP1L
FOXM1 OGN FUT9 CSMD1 RRAGB BTF3 CAPN6 GPR63 PDK4 MTUS1 XKR7 TSC1 CENPBD1P CAMK2D SDK1 ARGLU1 LINC02873 PABPC4L ATPAF1 CD177 HSP90AA1 FNBP1 ACADSB RAB3GAP1 NFE2
VEGFA KLHL7 ATP6V0A2 ACAP2 RCAN2 PANX2 CISH THAP1 GRIP1 TGFB1 NKX6-1 KCNJ3 GUCY1B1 RHOA HELT CALM3 NFIA DPP10 NEBL LNPEP PLPPR5 GJA9 KCMF1 ERC2 TFAP2B
CISD1 AAK1 ZBTB40 ZBTB10 ZNF24 GLIPR1 NFIX CREBBP CDK19 CTNND1 RAP2A MECP2 SERTM1 IL13RA1 SLC24A2 ELOVL7 FGF7 RASSF9 CNGB3 TMEM64 AEBP2 C15orf61 DCTN6 MET PRXL2A
LMBR1 ZBTB18 SH3BGRL2 TKTL2 RANBP17 GPR22 ALG9 WNT7A RAD23A SPRY1 ZMAT3 FADD CNOT9 DCUN1D3 ZBTB24 KPNB1 PDE7A ATL3 TXNDC2 PCNP MRPS23 GID4 PSMD1 DDX3X ZMYM4
ERBB4 CKS1B POLR3G ALDH1L2 SLC7A6OS MYCBP ST8SIA1 NR4A2 EXO5 SLC6A5 UBE2V2 CDK17 SCAF8 DCUN1D5 PDE4B LUC7L NFAT5 UBR5 CDYL2 KIAA1549L SYNCRIP MIX23 TIMP4 OTUD4 GPR155
UBE2K SAMD12 BDP1 CDS1 BCORL1 LPCAT1 GSTO2 MAP2 CSTF1
